Organism: Homo sapiens
Source: Enrichr library Rare Diseases AutoRIF Gene Lists
Set type: genes associated with a disease
Resource: https://amp.pharm.mssm.edu/geneshot/

Genes (103):
- CYP7A1 (cytochrome P450 family 7 subfamily A member 1)
- LPL (lipoprotein lipase)
- CD4 (CD4 molecule)
- REN (renin)
- FAS (Fas cell surface death receptor)
- LGALS3 (galectin 3)
- IL1B (interleukin 1 beta)
- ACE (angiotensin I converting enzyme)
- MYC (MYC proto-oncogene, bHLH transcription factor)
- CRP (C-reactive protein)
- MTOR (mechanistic target of rapamycin kinase)
- ALB (albumin)
- ELOVL6 (ELOVL fatty acid elongase 6)
- RHO (rhodopsin)
- CASP1 (caspase 1)
- CD14 (CD14 molecule)
- PTEN (phosphatase and tensin homolog)
- TLR9 (toll like receptor 9)
- NLRP3 (NLR family pyrin domain containing 3)
- CASP3 (caspase 3)
- HGF (hepatocyte growth factor)
- MPO (myeloperoxidase)
- PGC (progastricsin)
- PPARGC1A (PPARG coactivator 1 alpha)
- MMP9 (matrix metallopeptidase 9)
- ANG (angiogenin)
- TG (thyroglobulin)
- NOS3 (nitric oxide synthase 3)
- XBP1 (X-box binding protein 1)
- BAX (BCL2 associated X, apoptosis regulator)
- GAN (gigaxonin)
- KEAP1 (kelch like ECH associated protein 1)
- AFP (alpha fetoprotein)
- ADIPOQ (adiponectin, C1Q and collagen domain containing)
- EGFR (epidermal growth factor receptor)
- TGFB1 (transforming growth factor beta 1)
- STAM (signal transducing adaptor molecule)
- CYP2E1 (cytochrome P450 family 2 subfamily E member 1)
- F2 (coagulation factor II, thrombin)
- CASP8 (caspase 8)
- HBA1 (hemoglobin subunit alpha 1)
- HFE (homeostatic iron regulator)
- CD68 (CD68 molecule)
- NOS2 (nitric oxide synthase 2)
- EBP (EBP cholestenol delta-isomerase)
- PNPLA3 (patatin like domain 3, 1-acylglycerol-3-phosphate O-acyltransferase)
- SREBF1 (sterol regulatory element binding transcription factor 1)
- MYD88 (MYD88 innate immune signal transduction adaptor)
- TM6SF2 (transmembrane 6 superfamily member 2)
- APOB (apolipoprotein B)
- TNF (tumor necrosis factor)
- CD36 (CD36 molecule (CD36 blood group))
- MMP2 (matrix metallopeptidase 2)
- SOD2 (superoxide dismutase 2)
- UCP2 (uncoupling protein 2)
- IL18 (interleukin 18)
- POLE (DNA polymerase epsilon, catalytic subunit)
- NFE2L2 (NFE2 like bZIP transcription factor 2)
- SCD (stearoyl-CoA desaturase)
- CD163 (CD163 molecule)
- IL10 (interleukin 10)
- SIRT1 (sirtuin 1)
- CCR5 (C-C motif chemokine receptor 5)
- GPBAR1 (G protein-coupled bile acid receptor 1)
- CCL4 (C-C motif chemokine ligand 4)
- ACTA2 (actin alpha 2, smooth muscle)
- PTGS2 (prostaglandin-endoperoxide synthase 2)
- FGF21 (fibroblast growth factor 21)
- CCN2 (cellular communication network factor 2)
- IL6 (interleukin 6)
- GCKR (glucokinase regulator)
- TIMP1 (TIMP metallopeptidase inhibitor 1)
- HMGB1 (high mobility group box 1)
- LDLR (low density lipoprotein receptor)
- KIT (KIT proto-oncogene, receptor tyrosine kinase)
- LBP (lipopolysaccharide binding protein)
- HEBP1 (heme binding protein 1)
- SQSTM1 (sequestosome 1)
- TLR2 (toll like receptor 2)
- LEP (leptin)
- HMOX1 (heme oxygenase 1)
- DDIT3 (DNA damage inducible transcript 3)
- COL1A1 (collagen type I alpha 1 chain)
- STAT3 (signal transducer and activator of transcription 3)
- KRT18 (keratin 18)
- F3 (coagulation factor III, tissue factor)
- IL17C (interleukin 17C)
- FASN (fatty acid synthase)
- HP (haptoglobin)
- HAMP (hepcidin antimicrobial peptide)
- MARCO (macrophage receptor with collagenous structure)
- SMAD3 (SMAD family member 3)
- APOE (apolipoprotein E)
- TLR4 (toll like receptor 4)
- CAD (carbamoyl-phosphate synthetase 2, aspartate transcarbamylase, and dihydroorotase)
- CCR2 (C-C motif chemokine receptor 2)
- ABCA1 (ATP binding cassette subfamily A member 1)
- CCL2 (C-C motif chemokine ligand 2)
- KY (kyphoscoliosis peptidase)
- DGAT2 (diacylglycerol O-acyltransferase 2)
- ALMS1 (ALMS1 centrosome and basal body associated protein)
- HCCS (holocytochrome c synthase)
- CXCL10 (C-X-C motif chemokine ligand 10)

Gene set: Non-alcoholic steatohepatitis (NASH)
